Organism: Caenorhabditis elegans
Source: WormBase phenotype annotations

Genes whose perturbation gives this phenotype (10):
- mei-2 (Meiotic spindle formation protein 2): (allele) WBPaper00004129
- dlc-1 (Dynein light chain 1, cytoplasmic): (RNAi) WBPaper00035192
- him-1 (Structural maintenance of chromosomes protein 1): (allele) WBPaper00005919
- capg-1 (Condensin complex subunit capg-1): (RNAi) WBPaper00032450
- knl-1 (Outer kinetochore KNL1 complex subunit knl-1): (RNAi) WBPaper00037073
- air-1 (Aurora kinase): (RNAi) WBPaper00003325
- tbg-1 (Tubulin gamma chain): (RNAi) WBPaper00004452
- lin-5 (Spindle apparatus protein lin-5): (allele) WBPaper00000008
- apc-11 (Anaphase-promoting complex subunit 11): (allele) WBPaper00039858
- him-4 (EGF-like domain-containing protein;Ig-like domain-containing protein): (allele) WBPaper00038412

Further genes annotated to more specific terms (180):
him-6, klp-16, mdf-2, C34F6.1, rec-8, gcna-1, skr-1, sep-1, gpr-1, unc-71, tac-1, her-1, W09G3.7, unc-86, dpy-28, piga-1, zhp-2, arp-6, nhr-2, him-3, lin-1, pept-3, emb-26, dhc-1, cids-2,
egl-50, wbp-11, gpr-2, mina-1, fbxa-108, C34B2.4, rde-2, F33H2.6, npp-18, hpo-9, cki-2, rrf-3, bud-13, Y53C12B.1, fkb-7, F56F4.t1, him-14, sao-1, old-2, mut-3, moc-3, viln-1, sws-1, linc-30, T07G12.20,
mdf-1, hus-1, dsb-1, syp-2, mob-4, him-7, zim-1, such-1, C17G10.1, him-5, zhp-1, skr-12, zim-3, smc-3, thoc-2, brc-1, mesp-1, deb-1, chk-2, hrpk-1, W09H1.4, eri-3, K04C2.t3, icd-2, lab-1,
parg-1, him-13, T24F1.10, mbk-2, H31G24.3, klp-18, smc-5, zhp-4, ess-2, gldr-2, coh-1, klp-3, top-1, klp-15, ZK177.14, cids-1, eri-5, zim-2, him-17, C37F5.2, atl-1, fzy-1, F25G6.9, zhp-3, htp-3,
arx-5, ula-1, Y43E12A.3, rfs-1, rad-50, syp-1, vig-1, xnd-1, set-2, brd-1, cep-1, scc-1, mut-7, skr-13, him-8, rsa-1, duo-1, gtsf-1, syp-3, klp-7, C30G12.6, sld-2, ogr-2, ctf-4, prp-38,
F13D12.5, plk-2, mei-1, mel-26, skr-2, dpy-21, hil-5, hcp-2, F46A9.15, fbf-2, clec-64, K02B12.t1, lips-9, spig-18, rad-4, T07G12.21, mrg-1, cec-5, smk-1, sgo-1, chkr-2, ppfr-1, C05C10.5, him-10, him-19,
gna-2, htz-1, xpf-1, coh-3, mre-11, dpy-26, nos-2, mrt-2, raga-1, W09H1.9, rde-3, rpa-2, emb-30, gsp-2, cra-1, F56C9.12, him-11, prp-8, ife-2, Y66D12A.16, srgp-1, htp-1, rad-51, eri-1, lex-1,
htp-2, lipl-5, him-2, dcr-1, hmg-20

Phenotype: aneuploidy
Any variation in the number of chromosomes in a cell compared to control.
Identifier: WBPhenotype:0001882
Parent terms: is a chromosome segregation variant
Child terms with annotated genes: chromosome disjunction defective (185)
